# GO0030100 regulation of endocytosis

Organism: Mus musculus
Source: miEAA, miRWalk GO mature

microRNAs (8):
- mmu-miR-24-3p
- mmu-miR-324-3p
- mmu-miR-340-5p
- mmu-miR-362-5p
- mmu-miR-7b-5p
- mmu-miR-425-5p
- mmu-miR-155-5p
- mmu-miR-301b-3p
